# cibarial muscle cell

Organism: Drosophila melanogaster
Source: Alliance of Genome Resources curated wild-type expression

Any muscle cell (FBbt:00005074) that is part of some cibarial muscle (FBbt:00058796).

Genes expressed here (2):
- sd (scalloped): (adult stage, in situ reporter)
- SERCA (Sarco/endoplasmic reticulum Ca(2+)-ATPase): (adult stage, RNA in situ) PMID:7575407

Identifier: FBbt:00003271
Parent terms: is a adult pharynx muscle cell; part of cibarial muscle
